Organism: Caenorhabditis elegans
Source: Alliance of Genome Resources disease annotations
Evidence codes: IEA electronic annotation

Associated genes (6):
- ifa-1 (Intermediate filament protein A;Intermediate filament protein ifa-1): implicated via orthology, IEA based on LMNB2 (Hsa)
- ifa-3 (Intermediate filament protein ifa-3): implicated via orthology, IEA based on LMNB2 (Hsa)
- ifb-2 (Intermediate filament protein ifb-2): implicated via orthology, IEA based on LMNB2 (Hsa)
- ifc-1 (Intermediate filament protein ifc-1): implicated via orthology, IEA based on LMNB2 (Hsa)
- lmn-1 (Lamin-1): implicated via orthology, IEA based on LMNB2 (Hsa)
- mua-6 (Intermediate filament protein ifa-2): implicated via orthology, IEA based on LMNB2 (Hsa)

Disease: autosomal dominant primary microcephaly 27
A primary microcephaly that is characterized by small head circumference apparent in early childhood and associated with global developmental delay manifest as delayed walking, inability to walk, impaired intellectual development, and poor or absent speech and that has material basis in heterozygous mutation in the LMNB2 gene on chromosome 19p13.
Identifier: DOID:0051038
Synonyms: MCPH27
Parent terms: is a autosomal dominant primary microcephaly
